Organism: Sus scrofa
Source: miEAA, miRBase Seed family mature

microRNAs (1):
- ssc-miR-138

microRNA set: GCUGGUG
